# cheilitis

Organism: Homo sapiens
Source: Alliance of Genome Resources disease annotations
Evidence codes: IEP expression pattern

A lip disease characterized by the inflammation of the lips; which may include the perioral skin, the vermilion border and the labial mucosa.

Associated genes (1):
- IL10 (interleukin 10): marker, IEP PMID:26723902

Further genes annotated to more specific terms (2):
- CAST (calpastatin)
- HLA-A (major histocompatibility complex, class I, A)

Identifier: DOID:1762
Synonyms: cheilitides
Parent terms: is a lip disease
Child terms with annotated genes: PLACK syndrome (1); Melkersson-Rosenthal syndrome (1)
